ribosomal large subunit biogenesis
Dictyostelium discoideum, Gene Ontology annotations

A cellular process that results in the biosynthesis of constituent macromolecules, assembly, and arrangement of constituent parts of a large ribosomal subunit; includes transport to the sites of protein synthesis.

Identifier: GO:0042273
Synonyms: ribosomal large subunit biogenesis and assembly
Parent terms: is a ribonucleoprotein complex biogenesis; part of ribosome biogenesis
Child terms with annotated genes: ribosomal large subunit assembly (14); maturation of LSU-rRNA (29)
Aspect: biological process
Evidence codes: IBA biological aspect of ancestor; IEA electronic annotation; ISS sequence or structural similarity

Genes annotated directly (14):
- DDB_G0272178 (DUF1715 family protein): involved in, ISS
- DDB_G0278435 (AAA ATPase domain-containing protein): involved in, ISS; IBA
- DDB_G0281839 (BOP1, N-terminal domain-containing protein): acts upstream of or within, ISS | involved in, IEA
- DDB_G0289415 (hypothetical protein): involved in, IEA
- DDB_G0290029 (C2H2-type zinc finger-containing protein): involved in, IBA; IEA
- DDB_G0290555 (WD40 repeat-containing protein): involved in, IEA; IBA
- eIF6 (eukaryotic translation initiation factor 6): involved in, IEA; ISS PMID:16814427
- mak16l (MAK16-like protein): acts upstream of or within, ISS | involved in, IEA
- mrt4 (mRNA turnover protein 4): involved in, IBA; IEA
- nip7 (60S ribosome subunit biogenesis protein): acts upstream of or within, ISS | involved in, IBA
- nvl (AAA ATPase domain-containing protein): involved in, ISS
- rlp24 (ribosomal protein L24-like protein): acts upstream of or within, ISS | involved in, IBA
- sdad1 (SDA1 domain-containing protein): involved in, IEA; IBA
- wdr12 (NLE domain-containing protein): acts upstream of or within, ISS | involved in, IEA

Genes annotated directly: involved in, IBA (12):
- DDB_G0272777 (hypothetical protein)
- DDB_G0267670 (hypothetical protein)
- DDB_G0286641 (hypothetical protein)
- nog1 (nucleolar GTP-binding protein 1)
- rpl35a (S60 ribosomal protein L35a)
- rrs1 (ribosome biogenesis regulatory protein)
- rpl14 (S60 ribosomal protein L14)
- DDB_G0276413 (armadillo repeat-containing protein)
- DDB_G0284383 (hypothetical protein)
- DDB_G0290425 (hypothetical protein)
- DDB_G0272953 (hypothetical protein)
- DDB_G0284817 (hypothetical protein)

Further genes annotated to more specific terms (34):
bxdc1, bxdc2, bxdc5, DDB_G0267572, DDB_G0268990, DDB_G0270202, DDB_G0271724, DDB_G0272090, DDB_G0272176, DDB_G0272686, DDB_G0274505, DDB_G0276213, DDB_G0279205, DDB_G0279835, DDB_G0282901, DDB_G0283013, DDB_G0285489, DDB_G0290031, DDB_G0293938, DDB_G0295715, ddx18, ddx55, fsjB, fsjC, helA,
mdn1, nol1, nol9, ppan, rpl35, rpl37, rpl5, rpl7, rpl7a
